microRNA set: histone H3T45 kinase activity (GO:0140857)
Species: Homo sapiens
Database: miEAA, GO Annotations indirect mature

microRNAs (44):
hsa-miR-4716-5p, hsa-miR-192-5p, hsa-miR-550a-3-5p, hsa-miR-455-5p, hsa-miR-6880-5p, hsa-miR-324-5p, hsa-miR-1270, hsa-miR-99b-5p, hsa-miR-5685, hsa-miR-6781-3p, hsa-miR-7151-5p, hsa-miR-2113, hsa-miR-5692a, hsa-miR-3165, hsa-miR-1246, hsa-miR-620, hsa-miR-522-3p, hsa-miR-3944-5p, hsa-miR-3157-5p, hsa-miR-5680, hsa-miR-4690-3p, hsa-miR-1271-3p, hsa-miR-3135a, hsa-miR-26a-5p, hsa-miR-335-5p,
hsa-miR-335-3p, hsa-miR-215-5p, hsa-miR-550b-2-5p, hsa-miR-8071, hsa-miR-148a-3p, hsa-miR-30a-3p, hsa-miR-30e-3p, hsa-miR-550a-5p, hsa-miR-26b-5p, hsa-miR-6836-3p, hsa-miR-3152-5p, hsa-miR-30d-3p, hsa-miR-92a-3p, hsa-miR-6844, hsa-miR-2682-3p, hsa-miR-143-5p, hsa-miR-4683, hsa-miR-224-3p, hsa-miR-298
